Organism: Mus musculus
Source: miEAA, NPInter mature

microRNAs (1):
- mmu-miR-330-3p

microRNA set: Zfpl1
